# Respiratory Distress Syndrome, Adult

Organism: Homo sapiens
Source: Harmonizome dataset CTD Gene-Disease Associations
Set type: disease
Association: gene-disease associations by manual literature curation
Measurement: association by literature curation

Genes (309):
SERPINC1, ALB, THBD, PLA2G4A, EDN1, CHPT1, IL6, TNF, CAT, BAX, CASP3, CXCL8, FOSL2, SOD1, CASP9, JUN, SOD2, IL1B, FOS, AKT1, GSR, NFKBIA, BCL2, EGR1, HMOX1,
PTGS2, FGF2, NOS2, IL10, CCL2, MPO, CXCL1, ICAM1, AGT, RELA, NOS3, MAPK3, HSPA5, MMP9, CCL3, TP53, IL1A, DDIT3, MAPK1, DUSP1, EGFR, ID2, ACHE, CASP8, IFNG,
FOSL1, PPARG, CYP1A2, NFKB1, RELB, TNFRSF1A, BDNF, VEGFA, MAP2K1, TGFA, CCND1, JUNB, GJA1, NFE2L2, XDH, TFRC, BAK1, CASP7, MMP2, NUPR1, ODC1, TNFSF10, MAPK8, TGFB1, CDKN1A,
SFTPB, VCAM1, MMP3, PTGS1, CYCS, CASP1, SFTPD, CASP12, GFAP, ATF3, ADRB2, IL2, INS, CREB1, GPX1, BNIP3, MMP1, CCN2, GSK3B, LEP, SCD, G6PD, CXCL2, IL4, BIRC5,
CEBPB, XIAP, TGFB2, CDKN1B, ALDH1A1, CYP3A4, DDC, HGF, ATP1A1, DIABLO, ATF4, BID, GSTM1, LIF, TIMP2, UCP2, MYC, BCL2L1, PCNA, RPS6KB1, HIF1A, STAT3, FAS, PLAU, PARP1,
F2, SLC2A3, CASP4, FOSB, ABCB1, GNAS, NR4A1, CYP2E1, CYP2C9, RXRA, BIRC3, MTOR, CSF1R, CASP2, SLC22A2, TGFBR2, CASP6, CD36, TIMP1, GAPDH, EPO, NQO1, TLR4, RGS4, FASLG,
GADD45A, MAP2K2, BIRC2, BCL2L11, PECAM1, PPP1R15A, ATF6, COL1A1, ABCG2, GDNF, TH, HSPB1, POR, PCK1, CXCR4, XBP1, E2F1, JAK1, APP, LCN2, MAPK9, SERPINE1, HSF1, DDIT4, TRAF6,
IL12B, CSF2, GSN, ALDOA, PRKCD, EIF2AK3, ACKR3, PPARA, CDKN1C, CCL5, GUCY1B1, SIRT1, FGFR2, CTNNB1, SPP1, NGF, MIF, PPP2CA, JUND, MAP2K3, MAPK10, PDGFRB, CCL20, PLAT, IL18,
PDGFB, ARG1, REL, NR3C1, SMAD3, PTK2, THBS1, MCL1, CD40LG, CAPN1, FABP1, ABCC2, RB1, CFLAR, ANGPTL4, SST, CDK4, MGST1, CDH1, HSPA1A, EIF2A, GSTP1, MAOA, HSP90B1, NGFR,
ESR1, CNR1, AKT2, CAPN2, SNCA, EGF, MMP13, CTSB, TXNRD1, TGFBR1, SFTPA1, ACTB, CPT1A, LTBR, NCF2, CAV1, PDK1, CD14, PSAT1, FN1, CD44, FST, ATP1B1, CTSD, TNFRSF10B,
CYP1A1, GZMA, ALDH2, CD86, ABCC1, IL13, CYP24A1, ERBB4, CKB, ABCC4, KLF4, GAD1, REN, OTC, ATF2, MT2A, NOX4, SRGN, HSPD1, GPAT3, SFTPC, NOTCH1, PRKCA, ADORA3, DNAJB1,
INHBA, MMP14, CYP1B1, TAGLN, SLC22A6, SOD3, PDK4, MT1G, IRF1, IL5, LOX, BAD, SERPINA3, TRADD, S100A9, ABCC3, CREBBP, PGF, COL5A2, PPARD, CES2, STAT1, SELP, NPPA, CLU,
GNAI2, TSC2, CD40, IL3, PRKCE, PRKCB, TIMP3, KCNA4, TNFRSF11B

Link: http://ctdbase.org/detail.go?type=disease&acc=MESH:D012128
